negative regulation of UDP-N-acetylglucosamine biosynthetic process
Gallus gallus, Gene Ontology annotations

Any process that stops, prevents or reduces the frequency, rate or extent of the UDP-N-acetylglucosamine biosynthetic process.

Identifier: GO:0106279
Parent terms: is a negative regulation of biosynthetic process; is a negative regulation of phosphorus metabolic process; is a negative regulation of nucleobase-containing compound metabolic process; is a negative regulation of small molecule metabolic process; is a regulation of UDP-N-acetylglucosamine biosynthetic process
Regulates: negatively regulates UDP-N-acetylglucosamine biosynthetic process
Aspect: biological process
Evidence codes: IEA electronic annotation

Genes annotated directly (1):
- AMDHD2 (amidohydrolase domain containing 2): involved in, IEA
